Organism: Candida parapsilosis CDC317
Source: Gene Ontology annotations
Aspect: biological process
Evidence codes: IEA electronic annotation

Genes annotated directly (1):
- GLT1 (glutamate synthase (NADH)): acts upstream of or within, IEA

GO term: L-glutamate biosynthetic process
The chemical reactions and pathways resulting in the formation of L-glutamate, the L enantiomer anion of 2-aminopentanedioic acid.
Identifier: GO:0097054
Synonyms: L-glutamate anabolism; L-glutamate biosynthesis; L-glutamate formation; L-glutamate synthesis
Parent terms: is a glutamate metabolic process; is a glutamate family amino acid biosynthetic process; is a dicarboxylic acid biosynthetic process
